# rippling muscle disease 2

Organism: Xenopus tropicalis
Source: Alliance of Genome Resources disease annotations
Evidence codes: IEA electronic annotation

A muscle tissue disease characterized by mechanically triggered contractions of skeletal muscle and that has material basis in mutation in the caveolin-3 gene (CAV3) on chromosome 3p25.

Associated genes (2):
- cav3 (caveolin 3, gene 1): implicated via orthology, IEA based on CAV3 (Hsa), Cav3 (Mmu)
- cav3.2 (caveolin 3, gene 2): implicated via orthology, IEA based on CAV3 (Hsa), Cav3 (Mmu)

Identifier: DOID:0060255
Synonyms: autosomal dominant limb-girdle muscular dystrophy type 1C; caveolinopathy; LGMD1C; limb-girdle muscular dystrophy due to caveolin-3 deficiency; limb-girdle muscular dystrophy type 1C; limb-girdle muscular dystrophy type 1C, autosomal recessive
Parent terms: is a autosomal dominant limb-girdle muscular dystrophy
